Set: PMC2713013__F3
Species: Homo sapiens
Database: Harmonizome dataset PFOCR Pathway Figure Associations 2023
Description: MICROBE SENSING, POSITIVE FEEDBACK LOOPS, AND THE PATHOGENESIS OF INFLAMMATORY DISEASES (Pathway Figure Optical Character Recognition, )
Study: PMC2713013
Link: https://pfocr.wikipathways.org/figures/PMC2713013__F3.html
Set type: pathway

Genes (23):
- CD14 (CD14 molecule)
- CD36 (CD36 molecule (CD36 blood group))
- IRAK1 (interleukin 1 receptor associated kinase 1)
- IRF3 (interferon regulatory factor 3)
- IRF5 (interferon regulatory factor 5)
- IRF7 (interferon regulatory factor 7)
- MAL (mal, T cell differentiation protein (MAL blood group))
- MYD88 (MYD88 innate immune signal transduction adaptor)
- TAB1 (TGF-beta activated kinase 1 (MAP3K7) binding protein 1)
- TAB2 (TGF-beta activated kinase 1 (MAP3K7) binding protein 2)
- TBK1 (TANK binding kinase 1)
- TLR1 (toll like receptor 1)
- TLR2 (toll like receptor 2)
- TLR3 (toll like receptor 3)
- TLR4 (toll like receptor 4)
- TLR6 (toll like receptor 6)
- TLR7 (toll like receptor 7)
- TLR8 (toll like receptor 8)
- TLR9 (toll like receptor 9)
- TNF (tumor necrosis factor)
- TRAF3 (TNF receptor associated factor 3)
- TRAF6 (TNF receptor associated factor 6)
- UNC93B1 (unc-93B1 regulator of TLR signaling)
